Organism: Rattus norvegicus
Source: Alliance of Genome Resources disease annotations
Evidence codes: IEA electronic annotation

Associated genes (1):
- Mitf (melanocyte inducing transcription factor): implicated via orthology, IEA based on MITF (Hsa), Mitf (Mmu)

Disease: Waardenburg syndrome type 2A
A Waardenburg syndrome characterized by pigmentary abnormalities of the hair, skin, and eyes, congenital sensorineural hearing loss, and absence of lateral displacement of the inner canthus of each eye that has material basis in heterozygous mutation in the MITF gene on chromosome 3p13.
Identifier: DOID:0110950
Synonyms: Waardenburg syndrome, type IIA; Waardenburg syndrome without dystopia canthorum; WS2A
Parent terms: is a digenic disease; is a Waardenburg Syndrome Type 2
